# TBPL1 (TATA-box binding protein like 1)

Organism: Homo sapiens
Source: ChEA3 tissue library, retina
Content: genes co-expressed with the factor in samples of this tissue

Co-expressed genes (300):
RWDD3, GPX7, ANAPC13, IFTAP, TBC1D14, SMIM19, STOX1, RBP1, COMMD2, CABCOCO1, KCND2, ASB12, BDH2, INTS9, COMMD6, KLHDC8B, RMI1, TMEM216, KRTCAP3, TMEM98, DCTN6, RPRM, TSPAN6, KLHDC10, PRMT6,
TDRP, TMEM60, TMEM86A, MAB21L2, SLC35A1, ESD, PRKCQ, CLTRN, RNF103, SOSTDC1, CDO1, NANOS1, KATNA1, GLDC, ANXA9, OCA2, SLC13A3, BTC, MEST, SMO, GYG2, PRSS33, ALG6, DNAJC15, TSPAN13,
IDI1, TMEM125, CYP39A1, SESN3, CDKN1C, RP11-468E2.1, SLC16A14, CLCN2, COMMD10, HORMAD2, OSTC, GULP1, SLC45A2, HCRTR2, RAB38, C22orf31, BRF2, SRSF8, CSPG5, GDF11, PBX3, ERMN, ARL9, SEMA4A, TMEM135,
ATRAID, FOLR1, SLC5A6, CLYBL, TBC1D30, GCSHP5, IL17RD, AC011043.1, DUSP4, ZNF32, TYR, CDH3, SLC44A3, LHFPL6, CYB5R2, TTLL4, SOX10, LRRN2, EPHX3, KLK11, CYP27A1, SERPINF2, CFAP90, ZNF511-PRAP1, SPG21,
TSPAN15, RNF130, ADRA2C, CD79B, RNF2P1, TMEM255A, STMP1, CEL, FEZ2, DIPK1A, TRIQK, TMEM254, LRRC20, THAP12, MFRP, ARNT2, KYAT3, PLD5, AQP11, ECHDC3, EPB41L4B, TMEM235, VGLL4, IFT122, NDUFB4,
TMEM14A, GPR143, OPCML, C8orf48, NCOA4, REEP5, PLXNB1, VPS41, SFRP5, YIPF1, DMAC1, ARV1, TGDS, CNIH1, DUSP16, NFE2L3P1, COX4I2, MTRES1, AC144568.4, SLC2A12, PRXL2A, FAAH, AC090505.5, NUS1P2, SLC22A8,
DESI2, ERP44, CYCSP34, FLRT3, SLC9B2, ASPG, CPVL, ELMOD2, IL11RA, YIPF7, GSX2, LMBRD1, OR7E29P, NTNG1, ZDHHC4, PEX2, FAM78B, FAM13A, PHETA2, INPP5K, PTK2B, RP4-740C4.5, SMARCE1P5, NIPSNAP3A, NCAM2,
TPRN, GSTA8P, CBX3P7, SERPINF1, HAND2, GNA14, ACOX2, BMP7, SLC24A5, CPZ, POMZP3, HOMER2, TSPYL3, PCDHGA3, TSPAN5, RPL36AP29, CCDC8, DENND1C, PLCD1, DRAM2, ENTPD8, GSPT2, SLC18A3, ING2, FBP2,
MAGEH1, PPP1R14A, TRPM3, ATP2C1, RP11-137N23.1, PCDHGA4, SERPINE3, GSTA4, SSR2, PCDH17, SNX4, ST3GAL4, FAM174B, IDH2, TMEM128, CSF1R, TMEM51, PTH, GTF3A, CRISPLD1, UNC13D, METTL9, CDH19, TIMM8B, NCCRP1,
RP11-326A19.5, CLDN19, TCEA1P3, ACADM, PMEL, PLTP, RP11-586K12.13, PLBD1, ENOX1, TEX2, UPK3A, PIP4P2, TMEM139, STIM2, TMEM151A, KCNJ13, SLC30A10, SLC39A12, SDHDP6, FADS2, COLEC12, PPFIBP2, ACRBP, NDUFAF4, TMBIM4,
PDPN, HSD17B11, RP11-677M14.5, GNG5, PLGRKT, PLEKHH1, EIF3E, LIPE, CTC-435M10.3, RDH5, MMEL1, AC007325.2, KLHL9, MTSS1, DELE1, COX16, ELP1, CDHR5, KCNQ4, TMEM167A, C14orf180, UBE2R2, BEST4, PRLR, RNF5,
PGAM2, LPCAT3, RP11-639F1.2, SEMA4G, BAIAP2L2, OR51E2, RTKN, AKR7A3, SYTL3, PRUNE1, TNFRSF14, BCO1, COL8A2, ZBED3, ARMC8P1, SLC16A8, SLC26A7, PPIAP14, NMRK2, MGST2, SARDH, LCN12, ABHD4, PLPP6, ATP5PB
